# vasculature of bladder

Organism: Mus musculus
Source: Alliance of Genome Resources curated wild-type expression
Aspect: anatomical structure

The vasculature of bladder (syn: blood vessel of bladder) (TS:22-TS:28). The blood vessels (arteries, veins and capillaries) of the bladder.

Genes expressed here (48):
- 1110059G02Rik (RIKEN cDNA 1110059G02 gene): (TS23, RNA in situ)
- Acta2 (actin alpha 2, smooth muscle, aorta): (TS26, immunohistochemistry)
- Adad1 (adenosine deaminase domain containing 1): (TS23, RNA in situ)
- Ankfy1 (ankyrin repeat and FYVE domain containing 1): (TS23, RNA in situ)
- Brd9 (bromodomain containing 9): (TS23, RNA in situ)
- Cbl (Cbl proto-oncogene): (TS23, RNA in situ)
- Cers5 (ceramide synthase 5): (TS23, RNA in situ)
- Col18a1 (collagen, type XVIII, alpha 1): (TS23, RNA in situ)
- Crim1 (cysteine rich transmembrane BMP regulator 1): (TS28, knock-in reporter) PMID:17106887
- Crip2 (cysteine rich protein 2): (TS23, RNA in situ)
- Csrp1 (cysteine and glycine-rich protein 1): (TS23, RNA in situ)
- Dnmt1 (DNA methyltransferase 1): (TS22, RNA in situ); (TS23, RNA in situ)
- Eea1 (early endosome antigen 1): (TS23, RNA in situ)
- Emcn (endomucin): (TS28, immunohistochemistry) PMID:25389758
- Emilin1 (elastin microfibril interfacer 1): (TS23, RNA in situ)
- Epas1 (endothelial PAS domain protein 1): (TS28, RNA in situ) PMID:9545558
- Fn1 (fibronectin 1): (TS24, immunohistochemistry) PMID:8937746
- Foxc2 (forkhead box C2): (TS23, RNA in situ)
- Fut9 (fucosyltransferase 9): (TS23, RNA in situ)
- Gtf2a1 (general transcription factor II A, 1): (TS23, RNA in situ)
- Heyl (hairy/enhancer-of-split related with YRPW motif-like): (TS23, RNA in situ)
- Hoxc8 (homeobox C8): (TS23, RNA in situ)
- Hoxd3 (homeobox D3): (TS23, RNA in situ)
- Hpgd (hydroxyprostaglandin dehydrogenase 15 (NAD)): (TS23, RNA in situ)
- Isl1 (ISL1 transcription factor, LIM/homeodomain): (TS23, RNA in situ)
- Kpna2 (karyopherin subunit alpha 2): (TS23, RNA in situ)
- Lgals1 (lectin, galactose binding, soluble 1): (TS23, RNA in situ)
- Lims2 (LIM and senescent cell antigen like domains 2): (TS23, RNA in situ)
- Maff (Maf bZIP transcription factor F): (TS23, RNA in situ)
- Myc (Myc proto-oncogene, bHLH transcription factor): (TS23, RNA in situ)
- Myh11 (myosin, heavy polypeptide 11, smooth muscle): (TS28, RNA in situ); (TS23, RNA in situ)
- Myl9 (myosin, light polypeptide 9, regulatory): (TS23, RNA in situ)
- Ncoa2 (nuclear receptor coactivator 2): (TS23, RNA in situ)
- Nr1d1 (nuclear receptor subfamily 1, group D, member 1): (TS23, RNA in situ)
- Otp (orthopedia homeobox): (TS23, RNA in situ)
- Pbrm1 (polybromo 1): (TS23, RNA in situ)
- Pecam1 (platelet/endothelial cell adhesion molecule 1): (TS28, immunohistochemistry) PMID:25968320
- Prr5l (proline rich 5 like): (TS23, RNA in situ); (TS27, RNA in situ)
- Rgs5 (regulator of G-protein signaling 5): (TS23, RNA in situ)
- Rnf111 (ring finger protein 111): (TS23, RNA in situ)
- Rnf41 (ring finger protein 41): (TS23, RNA in situ)
- Rpusd4 (RNA pseudouridylate synthase domain containing 4): (TS28, RNA in situ)
- Rtn2 (reticulon 2 (Z-band associated protein)): (TS23, RNA in situ)
- Sim2 (single-minded family bHLH transcription factor 2): (TS23, RNA in situ)
- Tmem100 (transmembrane protein 100): (TS23, RNA in situ)
- Tnnc2 (troponin C2, fast): (TS27, RNA in situ)
- Tpm2 (tropomyosin 2, beta): (TS23, RNA in situ)
- Tspan12 (tetraspanin 12): (TS23, RNA in situ)

Identifier: EMAPA:28679
Parent terms: part of bladder
